Dwarfism
Homo sapiens, Human Protein Atlas

Genes (219):
ACAN, ADAMTS10, ADAMTS17, ADAMTSL2, ADH5, AFF3, AFF4, AGPS, AIFM1, ALDH2, ANAPC1, ANKRD11, ARCN1, ATR, B3GALT6, B3GLCT, B4GALT7, BGN, BLM, BMP2, BMPR1B, BRF1, BTK, CANT1, CARS1,
CBFB, CCDC8, CCN2, CDC45, CDC6, CDT1, CENPT, CEP152, CEP295, CEP63, CFAP410, CHST11, COL11A1, COL11A2, COL1A1, COL1A2, COL27A1, COL2A1, COL9A2, COL9A3, COMP, CPAP, CRIPT, CRTAP, CSGALNACT1,
CUL4B, CUL7, CWC27, DDR2, DDRGK1, DLL3, DNA2, DNMT3A, DONSON, DPH1, DPH2, DRG1, DVL1, DVL3, DYM, EBP, EN1, ERCC2, ERCC3, ERCC4, ERCC5, ERCC6, ERCC8, ERI1, ESCO2,
EVC, EVC2, EXOC6B, EXOSC2, EXTL3, FAM111A, FBN1, FBXL3, FGFR1, FGFR3, FLNB, FN1, GALNS, GDF5, GDF6, GH1, GHR, GHRHR, GHSR, GMNN, GNAS, GNPAT, GNPNAT1, GORAB, GPC6,
GPX4, GRHL2, GSC, GZF1, HES7, HESX1, HHAT, HMGA2, HSPA9, IGF1, IGF2, IHH, IQSEC1, KDM3B, KIF22, LARP7, LBR, LFNG, LHX3, LHX4, LONP1, LRRC8C, LTBP2, LTBP3, LYSET,
MAF, MANF, MATN3, MBTPS1, MCM5, MESP2, MIA3, MMP13, MORC2, NANS, NBAS, NIN, NKX3-2, NMNAT1, NPR2, NSMCE2, NXN, OBSL1, ORC1, ORC4, ORC6, P3H1, PAM16, PAPPA2, PAPSS2,
PCNA, PCNT, PCYT1A, PIK3C2A, PIK3R1, PISD, PLAG1, PLCB3, PLK4, PNPLA6, POC1A, POLA1, POLR3GL, POP1, POU1F1, PPIB, PPP1R15B, PPP3CA, PRIM1, PRKG2, PRMT7, PROP1, PTDSS1, PTH1R, PUS7,
RAB33B, RBBP8, RDH11, RECQL4, RIPPLY2, RMP64, RNPC3, ROBO1, ROR2, RPL13, RPS23, RSPRY1, RUNX2, SCUBE3, SERPINF1, SHOX, SIK3, SIN3A, SLC10A7, SLC26A2, SLC35D1, STAT3, STAT5B, TBCE, TBX22,
TBX6, TKT, TMEM53, TONSL, TOP3A, TRAIP, TRAPPC10, TRIM37, TRIP11, TRMT10A, TRPV4, UFSP2, WNT5A, XRCC4, XYLT1, ZNF148, ZNF407, ZPR1, ZSWIM6
